Organism: Gallus gallus
Source: Gene Ontology annotations
Aspect: biological process
Evidence codes: IEA electronic annotation

Genes annotated directly (2):
- KLHL3 (kelch like family member 3): involved in, IEA
- WNK4 (WNK lysine deficient protein kinase 4): involved in, IEA

Further genes annotated to more specific terms (1):
PKD1

GO term: distal tubule morphogenesis
The process in which the anatomical structures of a distal tubule are generated and organized. The distal tubule is a nephron tubule that begins at the macula densa and extends to the connecting tubule.
Identifier: GO:0072156
Parent terms: is a nephron tubule morphogenesis; part of distal tubule development
Child terms with annotated genes: metanephric distal tubule morphogenesis (1)
